Organism: Schizosaccharomyces pombe
Source: Gene Ontology annotations
Aspect: molecular function
Evidence codes: ISO sequence orthology

Genes annotated directly (2):
- nvj2 (uncharacterized protein): enables, ISO
- snx12 (sorting nexin Snx12): enables, ISO

GO term: endoplasmic reticulum-vacuole tether activity
The binding activity of a molecule that brings together an endoplasmic reticulum membrane and a vacuole membrane either via membrane lipid binding or by interacting with a membrane protein, to establish or maintain membrane contact sites.
Identifier: GO:7770066
Synonyms: ER-vacuole tether activity; vacuole-endoplasmic reticulum tether activity; vacuole-ER tether activity
Parent terms: is a endoplasmic reticulum-organelle membrane tether activity
